# regulation of endocytosis (GO:0030100)

Organism: Caenorhabditis elegans
Source: WormEnrichr library GO Biological Process AutoRIF
Set type: genes linked to the term through PubMed papers that mention both

Genes (112):
abu-11, abu-15, act-5, ain-1, anmt-1, apa-2, apl-1, apn-1, arf-6, atfs-1, atg-13, atg-16.1, atg-16.2, atg-18, atg-2, atg-5, bec-1, ced-10, ced-3, ced-8, chc-1, daf-12, daf-16, daf-2, daf-3,
daf-4, dkf-1, dnj-27, dyn-1, eat-2, egl-4, elt-2, epg-2, epg-5, epg-6, epg-7, ero-1, exc-9, exo-3, glp-1, glr-1, hlh-30, hsp-16.1, hsp-3, hsp-4, hsp-70, igdb-2, ins-18, inx-14, inx-21,
inx-22, inx-8, inx-9, ipla-2, klp-4, lars-1, let-363, lgg-1, lgg-2, lin-10, lin-35, lipl-4, maf-1, mafr-1, mdl-1, mml-1, moa-1, moa-2, mrpl-36, mtm-3, mxl-2, nhr-49, nhr-62, nhr-80, nprl-2,
pdr-1, pgl-1, pgl-3, pha-4, pkc-3, prmt-1, rab-10, rab-5, rab-6.2, rab-7, rabx-5, rme-1, rme-2, rme-8, rpl-37A, rpn-10, sand-1, sdpn-1, sepa-1, sir-2.1, skn-1, sma-6, snt-1, snx-1, spr-4,
spr-5, sqst-1, tald-1, tbc-2, tomm-7, unc-11, unc-41, vps-33.1, vps-33.2, vps-35, wee-1.3, xbp-1
